Organism: Drosophila melanogaster
Source: FlyEnrichr library GO Biological Process 2018
Set type: genes annotated to a Gene Ontology biological process

Genes (30):
5-HT1A, 5-HT1B, 5-HT2A, 5-HT2B, 5-HT7, AstA-R1, AstC-R1, AstC-R2, CG12290, CG17760, CG30054, cta, Dop1R1, Dop1R2, Dop2R, DopEcR, Galphaf, Galphai, Galphao, Galphaq, Galphas, mAChR-A, mAChR-B, Oamb, Oct-TyrR,
Octalpha2R, Octbeta1R, Rh7, TyrR, TyrRII

Set: G-protein coupled receptor signaling pathway, coupled to cyclic nucleotide second messenger (GO:0007187)
